Organism: Mus musculus
Source: miEAA, miRPathDB GO Molecular function mature

microRNAs (1):
- mmu-miR-2861

microRNA set: NAD-dependent histone deacetylase activity (H3-K14 specific)
